Organism: Homo sapiens
Source: Harmonizome dataset NURSA Protein Complexes
Set type: protein complex
Association: protein-protein complex associations by identification of protein in complex recovered using IP-MS
Measurement: protein complex by immuno-precipitation followed by mass spectrometry

Genes (127):
PRDX1 NUMA1 HSPD1 PABPC3 RCN1 RARS1 CIC RPL11 HSPA8 PRMT3 HSPA2 FLNA CLTC FHL3 CYP2E1 DNAJC15 TPI1 POLR2E POLDIP3 PKD1L3 ACTG2 POLR1C HTRA3 FASN IRAG2
ARHGEF12 DHX15 SNU13 HSPA6 HSPA1A NEDD1 SF3A1 RPL12 YWHAE ATXN1L HRNR ALYREF ACTB PABPC1 TUBB4B ANXA2 EEF1A2 MKI67 SNRPA1 GTF2I DDX5 HSPB1 UBA1 PCBP1 SF3B2
VIM TOP2B HHIPL1 HSPA5 YWHAZ FHL2 TOP2A PRDX2 RUVBL2 SAR1B HNRNPU POLR1A FLNB TPR MAPK9 CUL4A SLTM DDB1 LSM12 SLC46A3 LMNA U2SURP RBM17 LDHB MAVS
RYR2 TUBA3E DCD LDHA HSPA1B DSP CHERP NDRG1 PCMT1 MAD1L1 RUVBL1 TARDBP SNRPE TUBB6 JUP CDC5L SNRPB PFKP SF3B1 DSG1 RFC3 SNRPB2 TCOF1 YWHAG STIP1
BLOC1S4 TRIM21 EFTUD2 TUBB2A PCBP2 EPRS1 U2AF1 ATXN2 HNRNPK PABPC4 MOSPD2 HSP90AA1 SF3B3 ZNF594 HDAC1 RFC2 CDC42BPA TUBA1C EEF1G TUBB ACTG1 RAB1A HSPA1L PTPN12 EEF1A1
HSP90AB1 GAPDH

Gene list: BL3173 (MAVS)
